# Sweeney-Cox syndrome

Organism: Caenorhabditis elegans
Source: Alliance of Genome Resources disease annotations
Evidence codes: IEA electronic annotation

A syndrome that is characterized by striking facial dysostosis, including hypertelorism, deficiencies of the eyelids and facial bones, cleft palate/velopharyngeal insufficiency, and low-set cupped ears and has material basis in heterozygous mutation in the TWIST1 gene on chromosome 7p21.

Associated genes (1):
- hlh-8 (Twist-related protein): implicated via orthology, IEA based on TWIST1 (Hsa)

Identifier: DOID:0080538
Synonyms: SWCOS
Parent terms: is a autosomal dominant disease; is a syndrome; is a Craniofacial Abnormalities
